Organism: Homo sapiens
Source: Harmonizome dataset GO Biological Process Annotations 2023
Set type: biological process
Association: gene-biological process associations from curated gene annotations
Measurement: association by literature curation

Genes (38):
- MDM4 (MDM4 regulator of p53)
- SALL1 (spalt like transcription factor 1)
- NOG (noggin)
- NKX2-5 (NK2 homeobox 5)
- HEY2 (hes related family bHLH transcription factor with YRPW motif 2)
- PROX1 (prospero homeobox 1)
- MATR3 (matrin 3)
- SMAD4 (SMAD family member 4)
- APLNR (apelin receptor)
- GATA3 (GATA binding protein 3)
- ZFPM2 (zinc finger protein, FOG family member 2)
- TGFBR1 (transforming growth factor beta receptor 1)
- TGFB2 (transforming growth factor beta 2)
- GJA5 (gap junction protein alpha 5)
- HES1 (hes family bHLH transcription factor 1)
- CITED2 (Cbp/p300 interacting transactivator with ED-rich tail 2)
- ACVR1 (activin A receptor type 1)
- TGFBR3 (transforming growth factor beta receptor 3)
- PDE2A (phosphodiesterase 2A)
- GATA4 (GATA binding protein 4)
- SLIT2 (slit guidance ligand 2)
- SOX11 (SRY-box transcription factor 11)
- BMPR1A (bone morphogenetic protein receptor type 1A)
- SOX4 (SRY-box transcription factor 4)
- DAND5 (DAN domain BMP antagonist family member 5)
- SLIT1 (slit guidance ligand 1)
- ZFPM1 (zinc finger protein, FOG family member 1)
- ROBO1 (roundabout guidance receptor 1)
- SMAD7 (SMAD family member 7)
- BMPR2 (bone morphogenetic protein receptor type 2)
- NOTCH1 (notch receptor 1)
- STRA6 (signaling receptor and transporter of retinol STRA6)
- TGFBR2 (transforming growth factor beta receptor 2)
- HECTD1 (HECT domain E3 ubiquitin protein ligase 1)
- HEY1 (hes related family bHLH transcription factor with YRPW motif 1)
- TBX5 (T-box transcription factor 5)
- ROBO2 (roundabout guidance receptor 2)
- HEYL (hes related family bHLH transcription factor with YRPW motif like)

Gene set: ventricular septum development
The progression of the ventricular septum over time from its formation to the mature structure. (Gene Ontology, GO_0003281)
Link: http://amigo.geneontology.org/amigo/term/GO_0003281
